autosomal recessive dyskeratosis congenita 5
Xenopus laevis, Alliance of Genome Resources disease annotations

A dyskeratosis congenita that has material basis in an autosomal recessive mutation of the RTEL1 gene on chromosome 20q13.33.

Identifier: DOID:0070022
Synonyms: DKCB5
Parent terms: is a Autosomal Recessive Dyskeratosis Congenita
Evidence codes: IEA electronic annotation

Associated genes (1):
- rtel1.L (regulator of telomere elongation helicase 1 L homeolog): implicated via orthology, IEA based on RTEL1 (Hsa)
